Organism: Homo sapiens
Source: Rat Genome Database disease ontology annotations
Evidence codes: IAGP association of genotype and phenotype

Genes annotated directly (1):
- RNU12 (RNA, U12 small nuclear): IAGP from ClinVar; IAGP from OMIM; IAGP from ClinVar PMID:25741868; 1 more

Disease: autosomal recessive spinocerebellar ataxia 33
An autosomal recessive cerebellar ataxia characterized by delayed motor development apparent in infancy, unsteady ataxic gait, intention tremor, nystagmus, and speech delay with dysarthria that has material basis in homozygous mutation in the RNU12 gene on chromosome 22q13.
Identifier: DOID:0070414
Synonyms: SCAR33
Parent terms: is a autosomal recessive cerebellar ataxia
